Zymogen granule
Homo sapiens, Enrichr library Jensen COMPARTMENTS

Set type: proteins located in a subcellular compartment
Resource: http://compartments.jensenlab.org/

Genes (12):
- RAB3D (RAB3D, member RAS oncogene family)
- STXBP2 (syntaxin binding protein 2)
- TMED10 (transmembrane p24 trafficking protein 10)
- STX3 (syntaxin 3)
- ZG16 (zymogen granule protein 16)
- RAB27B (RAB27B, member RAS oncogene family)
- CUZD1 (CUB and zona pellucida like domains 1)
- CLCA1 (chloride channel accessory 1)
- GNAI3 (G protein subunit alpha i3)
- TMED2 (transmembrane p24 trafficking protein 2)
- VAMP2 (vesicle associated membrane protein 2)
- SRGN (serglycin)
